Organism: Mus musculus
Source: Gene Ontology annotations
Aspect: molecular function
Evidence codes: IEA electronic annotation; IMP mutant phenotype; ISO sequence orthology; ISS sequence or structural similarity

Genes annotated directly (1):
- Aplnr (apelin receptor): enables, IMP PMID:22810587; ISS; ISO; IEA

GO term: mechanoreceptor activity
Combining with a mechanical force and transmitting the signal from one side of the membrane to the other to initiate a change in cell activity or state as part of signal transduction.
Identifier: GO:0140897
Parent terms: is a transmembrane signaling receptor activity
